# TG(18:2(9Z,12Z)/22:6(4Z,7Z,10Z,13Z,16Z,19Z)/20:4(5Z,8Z,11Z,14Z))

Organism: Homo sapiens
Source: Harmonizome dataset HMDB Metabolites of Enzymes
Set type: metabolite
Association: protein-metabolite associations by manual literature curation
Measurement: association by literature curation

Genes (34):
- PNLIP (pancreatic lipase)
- CD36 (CD36 molecule (CD36 blood group))
- MOGAT2 (monoacylglycerol O-acyltransferase 2)
- APOB (apolipoprotein B)
- CETP (cholesteryl ester transfer protein)
- APOE (apolipoprotein E)
- SLC27A1 (solute carrier family 27 member 1)
- APOA4 (apolipoprotein A4)
- LIPC (lipase C, hepatic type)
- PNPLA4 (patatin like domain 4, phospholipase and triacylglycerol lipase)
- P4HB (prolyl 4-hydroxylase subunit beta)
- CPT2 (carnitine palmitoyltransferase 2)
- LIPF (lipase F, gastric type)
- MOGAT3 (monoacylglycerol O-acyltransferase 3)
- LIPG (lipase G, endothelial type)
- LIPA (lipase A, lysosomal acid type)
- MTTP (microsomal triglyceride transfer protein)
- PLB1 (phospholipase B1)
- APOC3 (apolipoprotein C3)
- PNLIPRP2 (pancreatic lipase related protein 2 (gene/pseudogene))
- DGAT1 (diacylglycerol O-acyltransferase 1)
- CPT1A (carnitine palmitoyltransferase 1A)
- CES1 (carboxylesterase 1)
- CPT1B (carnitine palmitoyltransferase 1B)
- MGLL (monoglyceride lipase)
- LPL (lipoprotein lipase)
- DGAT2 (diacylglycerol O-acyltransferase 2)
- APOA5 (apolipoprotein A5)
- MOGAT1 (monoacylglycerol O-acyltransferase 1)
- PNLIPRP1 (pancreatic lipase related protein 1)
- PNPLA3 (patatin like domain 3, 1-acylglycerol-3-phosphate O-acyltransferase)
- APOA1 (apolipoprotein A1)
- CEL (carboxyl ester lipase)
- LIPE (lipase E, hormone sensitive type)

Link: http://www.hmdb.ca/metabolites/HMDB52820
